Organism: Homo sapiens
Source: Alliance of Genome Resources disease annotations
Evidence codes: IAGP association of genotype and phenotype

Associated genes (1):
- SLC5A2 (solute carrier family 5 member 2): implicated, IAGP

Disease: familial renal glucosuria
A renal glycosuria that has material basis in homozygous, compound heterozygous, or heterozygous mutation in the SLC5A2 gene on chromosome 16p11.2.
Identifier: DOID:0070613
Synonyms: familial renal glycosuria; FRG; hereditary renal glycosuria; SGLT2 deficiency; SLC5A2-RELATED CONDITION
Parent terms: is a autosomal dominant disease; is a autosomal recessive disease; is a renal glycosuria
